# O-fucosylpeptide 3-beta-N-acetylglucosaminyltransferase activity

Organism: Drosophila melanogaster
Source: Gene Ontology annotations
Aspect: molecular function
Evidence codes: IBA biological aspect of ancestor; IDA direct assay; IEA electronic annotation

Catalysis of the transfer of a beta-D-GlcNAc residue from UDP-D-GlcNAc to the fucose residue of a fucosylated protein acceptor.

Genes annotated directly (1):
- fng (fringe): enables, IDA (has input N; part of positive regulation of Notch signaling pathway; part of wing disc dorsal/ventral pattern formation) PMID:10935626; IDA (has input N) PMID:10935637; IDA (has input Delta; has input Ser) PMID:12036964; IDA (has input N) PMID:17923477; 3 more

Identifier: GO:0033829
Parent terms: is a acetylglucosaminyltransferase activity
